HAND2 (heart and neural crest derivatives expressed 2)
Homo sapiens, TFLink, small-scale evidence

Targets (4):
- DBH (dopamine beta-hydroxylase): chromatin immunoprecipitation assay, inferred by curator [GTRD, TRRUST]; PMID 29087512, 27924024, 14512028
- GATA4 (GATA binding protein 4): inferred by curator [TRRUST]; PMID 11994297, 29087512
- NPPA (natriuretic peptide A): chromatin immunoprecipitation assay, inferred by curator [GTRD, TRRUST]; PMID 12392994, 29087512, 27924024
- PHOX2A (paired like homeobox 2A): chromatin immunoprecipitation assay, inferred by curator [GTRD, TRRUST]; PMID 29087512, 27924024, 16280598
